Kinase: CAMKK2 (calcium/calmodulin dependent protein kinase kinase 2)
Species: Homo sapiens
Database: KEA3, prePPI library
Content: binding partners predicted by PrePPI

Interacting proteins (601):
RIPK2, APC, SBK1, NEK11, LAT2, CAMK1D, PRKX, MAP3K20, SIK2, STRADB, VRK3, LATS2, CCNA2, CAMK2A, RB1, MAP3K19, TRAF2, RPS6KA3, EDN2, AKT1, GRM1, SH2D3A, TTBK1, MYC, MAPK8IP3,
EIF2AK2, CSK, CAMK2B, NIM1K, DAPK1, CSNK1G2, CILK1, BUB1B, MLLT1, SRPK1, ROCK2, MAP2K3, INPPL1, WNK2, CDK6, CRK, ARRB2, DGKI, PDPK2P, MAP3K2, MAP3K13, MAST3, CCNB1, GRK7, KIT,
PKN1, FRK, DBNL, MAPKAPK3, CAMK2G, PRKCG, LCK, CD8A, ILK, FLT1, PLK4, NMUR1, P2RX2, MAPK6, CASR, KALRN, GRK5, SCYL2, GRK6, PAK3, GIT1, AURKA, AGTR1, CAMKK1, SIK3,
STAT3, PDPK1, MAPK15, MAP3K21, MAPK9, HSPA5, ARRB1, MAPK4, RHOA, CDK10, TEK, ADRB2, LRRK1, RIPK1, CSNK1A1L, CDC42BPG, NCAM1, MAP3K5, PTK6, TREML1, STK17B, IRAK4, MATK, LMTK2, TAOK3,
AKT3, EPHA3, TSSK4, CRKL, ULK2, DYRK4, STK24, AMHR2, BRAF, STK32C, BMPR2, RPS6KA1, LACRT, CDC42BPA, SMG5, CLK3, PRKACG, CDKL2, STK33, STK38L, LRRK2, INSR, CASK, ENG, STK36,
EIF2AK3, DAPK3, LAT, JAK1, FANCI, DCLK2, CTNNB1, CAMKK2, OBSCN, GRB10, RPS6KL1, SFN, CHUK, SLK, MAP3K10, STK35, PRKCZ, PRKAB1, MAP2K7, MAP3K12, RET, MAK, P2RX5, KISS1R, DDR1,
PLCE1, FGFR4, NCK2, LIMK2, VRK1, L1CAM, PRKAR2A, MAP3K1, TGFBR1, YWHAE, FLT3, WNK3, ERN2, AURKC, POMK, PRKAG1, MKNK1, CDK14, PDGFRB, RPS6KC1, CDKL4, NUAK1, GRK4, CLK4, PTK2B,
BRSK1, JAK3, STK4, SBK3, YWHAH, PIM2, YWHAZ, ROR1, BTK, PRKG1, TRIB3, CDK20, MYO3A, PAK4, NEK10, EDN1, MAP3K14, PIK3R4, DCLK1, MUSK, GNA13, CAMKV, NOTCH1, HSP90AA1, PHKG1,
CDC14A, FYN, IRAK1, EPHA4, PXK, PSMD10, RSF1, TTBK2, RAB24, RIPK3, OBSL1, ACVR1B, EPHA5, YWHAB, TAOK1, CDK18, PAK6, MAP4K5, CDKN2A, CDKL5, PTK2, DGKZ, APP, PSKH1, PIM3,
CDK17, MRE11, PIM1, HSPA1L, IRAK3, PKN2, MARK2, PRKAA1, OXSR1, PLK1, MAP4K3, IKBKG, DCLK3, CSNK2A2, CHEK2, KSR1, CDK12, YWHAG, P2RX3, STAT6, DSTYK, STRADA, GRK2, AKT2, PRKDC,
TRAF6, SMC3, RCAN1, CSNK2A1, STK16, HCK, MAPKAPK5, SOX2, EPHA10, MAPK13, MYO3B, RYK, CD4, STK38, NEK5, NEK6, GNB1, P2RX4, CDH13, PLEK, CAMK2D, CDK13, GAB2, CD3E, CDK16,
RCAN2, MAPK3, TYK2, MYLK, PAK2, RPS6KA6, TRIB1, CCNT1, NEK3, MOS, ITK, CIT, EXOC4, CORO1C, MAPK8IP2, PRKG2, PKIG, MAP2K6, STK32B, JUN, BUB1, MADD, PAK5, ERBB3, CDK3,
SGK3, PLA2G4B, VAV2, PRKAR1B, BMX, CSNK1A1, HDAC1, MAP2K1, CDK1, DYRK2, GSK3A, BRSK2, ESYT2, CDKL1, FLNA, MAP2K5, NEK2, CDK5R1, MAP3K3, ERN1, EGFR, STAT5B, ERBB2, CHEK1, TRIO,
NLRP12, SH2D3C, STK3, MAP3K7, RPS6KA4, YES1, PRKAR1A, GSK3B, COQ8A, IQGAP2, PRKCA, EIF2S1, AR, TEC, EPHA8, STK26, SHC1, RPS6KB1, TSC2, WEE1, HIPK3, MAPK8, FES, MAPK7, ACAP2,
EP300, JAK2, CCNE1, CAMK1, CDK7, MAPK8IP1, PTPN11, HIPK1, ATG4B, GPRC6A, ABL2, TRIB2, SQSTM1, TRAT1, ACVR1C, EPHA7, PKIA, LMCD1, BLK, MAP4K1, MARK3, NEDD4, BTRC, ATM, PRKCI,
ALMS1, FGFR3, TBCK, STMN4, SBK2, MARK4, INSRR, TAOK2, PKN3, TAF1, GNAQ, STK39, FGR, SGK1, TESK2, NEK9, STAT1, PLK3, FGFR1, CCND3, TSSK2, CDK11B, MAP3K8, CLK1, MAPK11,
GRB2, PSMD4, MAP3K4, EPHB6, MAP4K4, GUCY2C, TNK2, PLK2, PRKACB, TNIK, CDK5, PAK1, FLNC, NUAK2, ITGA5, TLK2, CAD, MEX3B, NUDT4, AURKB, CDK15, SYK, LMTK3, MAPK12, MOK,
LMTK1, SGK2, GAK, SP1, RCAN3, STK11, SRC, RIOK3, CDK2, ULK3, UHMK1, PSKH2, MAPKAPK2, ZAP70, NTRK3, MELK, MAST2, MYLK2, PRKD1, CDC37, PRKCB, AVPR1A, PRKD2, DYRK1A, MARK1,
GNA11, MAP3K9, IGF1R, ALK, HIPK2, CLK2, TRIM28, HSPA8, PRKAB2, ARAF, PRP4K, GRK3, ROR2, FER, CCND1, CDC42BPB, FRS2, CDK4, CAMK1G, FGFR2, NFKBIA, SLA2, NHERF4, CDK5R2, PRKCE,
MAP3K6, SYNJ2, PNCK, CSNK1D, DAPK2, SMC1A, LATS1, PTGDR2, PHKG2, MAP2K4, ROCK1, PRKCQ, EIF2AK1, SIK1, STK31, CDK11A, PRAG1, MKNK2, TESK1, TRAF4, NPR1, DVL1, DYRK1B, TAB2, HSP90AB1,
EPHB4, NCOR1, SCYL1, FCER1A, TGFBR2, CSNK1G1, CCNF, STYK1, MASTL, NLK, LTK, PRKCH, SH3RF1, KSR2, MAPK10, MAP3K11, YWHAQ, GUCY2F, MCTP2, MINK1, TRPM7, GRK1, ADA, HSPA4, MAST1,
LYN, CCND2, TNK1, NTRK2, NEK8, STK25, RAF1, MTOR, HSPD1, PKM, VRK2, NBN, PRKCD, ABL1, MAPK1, EPHA6, GNAZ, PKIB, SNRK, ACVR2B, CEP63, STK40, GNAI2, PRKY, CXCL8,
TLK1, SRPK3, CSNK2A3, NEK4, GNAS, GNAL, GCN1, PDGFRA, MAPK14, NRBP1, BHLHA15, RAD50, ITGB3, MAP4K2, NRK, STK32A, FOXO1, MAST4, PRKACA, SORBS3, PEAK1, VCP, MCTP1, CDK9, TNF,
PKMYT1, MMS19, NMUR2, PRKD3, MAP2K2, ASAP1, CAMK4, RPS6KB2, BRCA1, TEX14, XPOT, DDR2, VAV1, AAK1, GLIS3, PRKAA2, SRMS, CSNK1E, RPS6KA2, LIMK1, SLC25A11, ULK1, VAV3, IKBKB, SRPK2,
PRKAR2B
